Organism: Homo sapiens
Source: TFLink, small- and large-scale evidence

Targets (7):
- ACO1 (aconitase 1)
- GCLC (glutamate-cysteine ligase catalytic subunit)
- MCAT (malonyl-CoA-acyl carrier protein transacylase)
- PGF (placental growth factor)
- PRNP (prion protein (Kanno blood group))
- SNCB (synuclein beta)
- SOD1 (superoxide dismutase 1)

Transcription factor: MTF1 (metal regulatory transcription factor 1)
